Set: WP_SODIUM_CHANNEL_IN_EPILEPSY
Species: Homo sapiens
Database: MSigDB 2026.2.Hs, WikiPathways
Description: Sodium channel in epilepsy
Exact source: WP5598

Members (37):
- AKT1 (AKT serine/threonine kinase 1)
- TNF (tumor necrosis factor)
- JAK2 (Janus kinase 2)
- SCNM1 (sodium channel modifier 1)
- SCN3B (sodium voltage-gated channel beta subunit 3)
- BACE1 (beta-secretase 1)
- SCN4A (sodium voltage-gated channel alpha subunit 4)
- PDCD10 (programmed cell death 10)
- CAMK2A (calcium/calmodulin dependent protein kinase II alpha)
- FYN (FYN proto-oncogene, Src family tyrosine kinase)
- FGF12 (fibroblast growth factor 12)
- FGF13 (fibroblast growth factor 13)
- GSK3B (glycogen synthase kinase 3 beta)
- NFASC (neurofascin)
- NEDD4 (NEDD4 E3 ubiquitin protein ligase)
- MAPK8IP2 (mitogen-activated protein kinase 8 interacting protein 2)
- SCN2B (sodium voltage-gated channel beta subunit 2)
- SCN9A (sodium voltage-gated channel alpha subunit 9)
- RNF121 (ring finger protein 121)
- SCN11A (sodium voltage-gated channel alpha subunit 11)
- NEDD4L (NEDD4 like E3 ubiquitin protein ligase)
- CALM1 (calmodulin 1)
- SCN10A (sodium voltage-gated channel alpha subunit 10)
- RACK1 (receptor for activated C kinase 1)
- WEE1 (WEE1 G2 checkpoint kinase)
- PSEN1 (presenilin 1)
- SCN2A (sodium voltage-gated channel alpha subunit 2)
- SCN1B (sodium voltage-gated channel beta subunit 1)
- SCN1A (sodium voltage-gated channel alpha subunit 1)
- FGF14 (fibroblast growth factor 14)
- SCN5A (sodium voltage-gated channel alpha subunit 5)
- PTPRN (protein tyrosine phosphatase receptor type N)
- PRRT2 (proline rich transmembrane protein 2)
- SCN7A (sodium voltage-gated channel alpha subunit 7)
- SCN8A (sodium voltage-gated channel alpha subunit 8)
- SCN3A (sodium voltage-gated channel alpha subunit 3)
- SCN4B (sodium voltage-gated channel beta subunit 4)
